Organism: Homo sapiens
Source: Harmonizome dataset COSMIC Cell Line Gene Mutation Profiles
Set type: cell line
Association: gene-cell line associations by mutation of gene in cell line
Measurement: gene mutation by data aggregation

Genes (544):
ABCA2, ABCA4, ACACA, ACAD11, ACADM, ACADS, ACOX2, ACSL4, ACTG1, ADCY9, ADGRL2, ADRA1B, AEBP1, AGBL1, ALDH4A1, ALMS1, ALPL, ANGPTL1, ANKRD30A, ANLN, AOAH, AOX1, APOB, ARHGAP12, ARHGAP28,
ARHGEF10L, ARPC1A, ARPC1B, ARRDC2, ARVCF, ATF6, ATIC, ATM, ATPAF2, B3GNT7, B4GALNT2, B4GALT6, BARHL1, BATF2, BBS7, BCAS1, BEGAIN, BEND2, BHMT, BIRC6, BMPER, BRAF, BTAF1, C2CD4A, CACNA1S,
CACNA2D2, CALHM5, CAMTA1, CAPN14, CAPZA2, CARD14, CARD6, CC2D2B, CCDC14, CCR8, CCT6A, CD44, CDC23, CDC7, CDH20, CDH4, CDHR2, CDHR5, CDK8, CENPE, CEP290, CEP295, CEP350, CFAP53, CFHR4,
CHML, CHORDC1, CLCN5, CLCN6, CLDN18, CLEC12A, CLIC6, CNOT4, CNTN1, CNTNAP3, COL24A1, COL27A1, COL6A6, COQ4, CPA1, CPXM1, CREBBP, CREM, CRYBG2, CSRP2, CTCFL, CTPS1, CTR9, CUL4B, CXCR2,
CYFIP1, CYP2J2, CYP4F12, CYP4F8, CYP4X1, CYP51A1, DBF4B, DBR1, DCHS1, DCST2, DCSTAMP, DDX4, DENND3, DGCR8, DHPS, DKK1, DLG4, DMC1, DMP1, DNAH8, DNM2, DOCK4, DOP1B, DPP3, DRC7,
DYM, DYNC1H1, DYNC2H1, DYSF, EDNRA, EEF2KMT, EFHD2, EIF4G3, EML2, EN1, ENC1, ENPP6, EP300, EPAS1, EPB41L4A, EPHA2, EPHA6, EPS15L1, ERCC6L, ESYT2, EVL, EXOC4, EXOC5, FAM234A, FAM234B,
FAM47C, FAM9A, FARP1, FAS, FAT3, FBXW8, FEN1, FERMT2, FHAD1, FLG2, FLNA, FMO3, FOXJ3, FRMD1, FRMPD1, FSTL4, GABRE, GAREM1, GBA2, GCKR, GCN1, GDPD4, GIMAP1, GIMAP7, GJA3,
GLIPR1, GLIS3, GOLGA1, GOLGA4, GOLIM4, GPR142, GPR37, GRB7, GRIA2, GRIK2, GRIN2B, GRIN3B, GRM8, GSE1, GSTA1, GYG1, H1-3, H2AC7, H2BC18, H4C11, HCN1, HECTD1, HECW2, HERC1, HEXD,
HIGD2B, HK3, HNRNPA1, HNRNPCL1, HRC, HRH1, IFIT1B, IFT172, IFT70B, IFT88, IK, IKBKE, IL2RA, IL31RA, INHBA, INSYN2B, IPO13, IRX1, ITGA11, ITGAV, ITPRID2, ITPRIPL1, JARID2, KCNH2, KCNH3,
KCNT2, KCNU1, KCTD9P2, KIAA0825, KIF14, KIF2B, KL, KLB, KMT2D, KNDC1, KRT78, KRTAP10-5, KRTAP16-1, KRTAP8-1, KYAT3, L3MBTL4, LAMA2, LAMC3, LAPTM4A, LARP1B, LEFTY2, LGSN, LIMK2, LMTK2, LRP3,
LRP4, LRRC10B, LTBP2, LTBP4, LTBR, LZIC, MACF1, MAGI3, MAN1C1, MAN2B2, MANSC4, MAP1B, MAP3K1, MAP9, MAST4, MEIS1, MFSD1, MGAM, MINDY4, MIPOL1, MKI67, MN1, MNDA, MNS1, MOS,
MPPED1, MST1R, MTA2, MTCL1, MTMR9, MTUS1, MUC12, MUC15, MUC4, MYBL2, MYC, MYCBP2, MYH13, MYH4, MYO10, MYO3A, MYO3B, MYO9B, MYOF, NALF1, NAMPTP1, NARS1, NAV3, NCOA3, NCR2,
NECAB3, NEDD4L, NEMF, NEURL1, NKD2, NLRP14, NLRP4, NLRP5, NMNAT1, NOL6, NOS3, NOTCH3, NPBWR2, NR2E3, NT5C3B, NTN1, OBSCN, OR14J1, OR1S1, OR4A5, OR4C13, OR52E8, OR5D14, OR5L1, OR6N1,
OSBPL10, OTOA, OTOG, P2RY13, PABPC1, PABPN1, PAX1, PAX3, PAX8, PCDHA3, PCDHA5, PCDHB10, PCDHG@, PCDHGA1, PCDHGA11, PCDHGA2, PCDHGB2, PDE3B, PDE4C, PDE9A, PDIA2, PDLIM4, PDZD2, PDZRN4, PGR,
PHACTR1, PHF3, PHKA1, PHLDB3, PHOX2B, PHYKPL, PIGG, PIK3R4, PJA1, PKHD1, PKHD1L1, PLCB1, PLCB3, PLCD1, PLEC, PLEKHA7, PLS1, PLXNB2, PNLIPRP3, POLH, POLM, POLR1E, POM121, POM121L2, PPEF1,
PPM1K, PPP1R3B, PPP2R2B, PPP6C, PRDM14, PRDM9, PREX1, PRG4, PROKR1, PRR12, PRUNE1, PSG2, PSG6, PTPRB, PTPRC, RAB40A, RAD51AP1, RC3H1, RCN3, REV3L, RFPL4A, RGPD1, RGS1, RGS16, RHBG,
RHOU, RRP9, RSPO4, RXFP3, S100A1, SACK1B, SALL1, SBF1, SBF2, SCN10A, SCN11A, SCN1A, SDR9C7, SEC31A, SEMA4G, SEPTIN1, SETX, SGK1, SGSH, SHANK3, SIGLEC9, SKIL, SLC12A1, SLC15A2, SLC19A1,
SLC19A3, SLC22A24, SLC25A48, SLC2A9, SLC35A1, SLC38A11, SLC4A5, SLC9C2, SLCO1B7, SLCO3A1, SLFN12L, SMAD5, SMAP1, SMPD4, SOCS1, SPATA17, SPDL1, SPEF2, SPEG, SPHKAP, SPTB, SRGAP1, STK31, STN1, STON1,
STON1-GTF2A1L, STYXL1, SUSD2, SUSD5, SUZ12P1, SYPL1, SYT14, TAF15, TAGAP, TBC1D13, TBC1D9B, TBKBP1, TCP10L3, TDRD9, TECTA, TET2, TFCP2L1, TIAM2, TIE1, TIMM8B, TIMMDC1, TJP2, TMEM150B, TMEM181, TMEM67,
TMEM71, TMEM9B, TMPRSS11D, TMSB4X, TNFAIP2, TNP2, TNXB, TOP2A, TP53, TRAM1L1, TRIM64B, TSHZ3, TSTD2, TTC17, TTC9C, TTN, UBAP2L, UBR5, UBXN11, UGT1A4, UGT1A7, UGT1A8, UPF3B, USP24, USP3,
USP41P, USP6NL, UTRN, VCAN, VENTX, VPS13A, VPS53, WASHC4, WDPCP, WDR11, WDR31, WDR47, WDR62, WNK2, WRN, WWC1, XIRP1, XKRX, XPO7, YJU2B, ZC3H7B, ZDHHC8, ZEB2, ZFAND6, ZFC3H1,
ZFHX4, ZFP36L1, ZFYVE28, ZMYM6, ZMYND8, ZNF208, ZNF319, ZNF343, ZNF365, ZNF407, ZNF425, ZNF521, ZNF611, ZNF689, ZNF724, ZNF91, ZSCAN1, ZSWIM5, ZYG11B

Set: SU-DHL-8
cell line derived from haematopoietic_and_lymphoid_tissue (Cancer Cell Line Encyclopedia)
